Relations of Homo sapiens NDUFB2 in curated interaction databases, through Pathway Commons

NDUFB2 interacts with AGR2 (BioGRID) [PMID 32296183]; CDC7 (BioGRID) [PMID 32296183]; HNRNPH1 (BioGRID) [PMID 26760575]; LCN2 (BioGRID) [PMID 32296183]; MAX (BIND) [PMID 12808131]; MEOX2 (BioGRID) [PMID 32296183]; MYC (BIND) [PMID 12808131]; NDUFA1 (BioGRID) [PMID 33961781]; NDUFA6 (IntAct) [PMID 12611891]; NDUFA7 (BioGRID) [PMID 33961781]; NDUFB7 (BioGRID) [PMID 32296183]; NDUFV3 (BioGRID) [PMID 33961781]; PFKM (IntAct/BioGRID) [PMID 21988832].
NDUFB2 is affected by FAD (IntAct) [PMID 14681455, 16756485, 16828051, 24344204, 30030361]; FMN(3-) (IntAct) [PMID 14681455, 16756485, 16828051, 24344204, 30030361]; Fe2S2 iron-sulfur cluster (IntAct) [PMID 14681455, 16756485, 16828051, 24344204, 30030361]; Fe4S4 iron-sulfur cluster (IntAct) [PMID 14681455, 16756485, 16828051, 24344204, 30030361]; iron-sulfur cluster (IntAct) [PMID 14681455, 16756485, 16828051, 24344204, 30030361].
NDUFB2 is in a complex with MT-ND1 (IntAct/CORUM) [PMID 12611891, 14681455, 16756485, 16828051, 24344204, 30030361]; MT-ND2 (IntAct/CORUM) [PMID 12611891, 14681455, 16756485, 16828051, 24344204, 30030361]; MT-ND3 (IntAct/CORUM) [PMID 12611891, 14681455, 16756485, 16828051, 24344204, 30030361]; MT-ND4 (IntAct/CORUM) [PMID 14681455, 15317750, 16756485, 16828051, 24344204, 30030361]; MT-ND4L (IntAct/CORUM) [PMID 12611891, 14681455, 16756485, 16828051, 24344204, 30030361]; MT-ND5 (IntAct/CORUM) [PMID 12611891, 14681455, 15317750, 16756485, 16828051, 24344204 and 1 more]; MT-ND6 (IntAct/CORUM) [PMID 12611891, 14681455, 16756485, 16828051, 24344204, 30030361]; NDUFA1 (IntAct/CORUM) [PMID 12611891, 14681455, 16756485, 16828051, 24344204, 30030361]; NDUFA10 (IntAct/CORUM) [PMID 12611891, 14681455, 16756485, 16828051, 24344204, 30030361]; NDUFA11 (IntAct/CORUM) [PMID 12611891, 14681455, 16756485, 16828051, 24344204, 30030361]; NDUFA12 (IntAct/CORUM) [PMID 12611891, 14681455, 16756485, 16828051, 24344204, 30030361]; NDUFA13 (IntAct/CORUM) [PMID 12611891, 14681455, 16756485, 16828051, 24344204, 30030361]; NDUFA2 (IntAct/CORUM) [PMID 12611891, 14681455, 16756485, 16828051, 24344204, 30030361]; NDUFA3 (IntAct/CORUM) [PMID 12611891, 14681455, 16756485, 16828051, 24344204, 30030361]; NDUFA4 (CORUM) [PMID 12611891, 15317750]; NDUFA5 (IntAct/CORUM) [PMID 12611891, 14681455, 16756485, 16828051, 24344204, 30030361]; NDUFA6 (IntAct/CORUM) [PMID 12611891, 14681455, 16756485, 16828051, 24344204, 30030361]; NDUFA7 (IntAct/CORUM) [PMID 12611891, 14681455, 16756485, 16828051, 24344204, 30030361]; NDUFA8 (IntAct/CORUM) [PMID 12611891, 14681455, 16756485, 16828051, 24344204, 30030361]; NDUFA9 (IntAct/CORUM) [PMID 12611891, 14681455, 16756485, 16828051, 24344204, 30030361]; NDUFAB1 (IntAct/CORUM) [PMID 12611891, 14681455, 15317750, 16756485, 16828051, 24344204 and 1 more]; NDUFB1 (IntAct/CORUM) [PMID 12611891, 14681455, 15317750, 16756485, 16828051, 24344204 and 1 more]; NDUFB10 (IntAct/CORUM) [PMID 12611891, 14681455, 15317750, 16756485, 16828051, 24344204 and 1 more]; NDUFB11 (IntAct/CORUM) [PMID 12611891, 14681455, 15317750, 16756485, 16828051, 24344204 and 1 more]; NDUFB3 (IntAct/CORUM) [PMID 12611891, 14681455, 15317750, 16756485, 16828051, 24344204 and 1 more].
NDUFB2 is in a complex with NDUFB4 (IntAct/CORUM) [PMID 12611891, 14681455, 15317750, 16756485, 16828051, 24344204 and 1 more]; NDUFB5 (IntAct/CORUM) [PMID 12611891, 14681455, 15317750, 16756485, 16828051, 24344204 and 1 more]; NDUFB6 (IntAct/CORUM) [PMID 12611891, 14681455, 15317750, 16756485, 16828051, 24344204 and 1 more]; NDUFB7 (IntAct/CORUM) [PMID 12611891, 14681455, 15317750, 16756485, 16828051, 24344204 and 1 more]; NDUFB8 (IntAct/CORUM) [PMID 12611891, 14681455, 15317750, 16756485, 16828051, 24344204 and 1 more]; NDUFB9 (IntAct/CORUM) [PMID 12611891, 14681455, 15317750, 16756485, 16828051, 24344204 and 1 more]; NDUFC1 (IntAct/CORUM) [PMID 12611891, 14681455, 16756485, 16828051, 24344204, 30030361]; NDUFC2 (IntAct/CORUM) [PMID 12611891, 14681455, 15317750, 16756485, 16828051, 24344204 and 1 more]; NDUFS1 (IntAct/CORUM) [PMID 12611891, 14681455, 16756485, 16828051, 24344204, 30030361]; NDUFS2 (IntAct/CORUM) [PMID 12611891, 14681455, 16756485, 16828051, 24344204, 30030361]; NDUFS3 (IntAct/CORUM) [PMID 12611891, 14681455, 16756485, 16828051, 24344204, 30030361]; NDUFS4 (IntAct/CORUM) [PMID 12611891, 14681455, 16756485, 16828051, 24344204, 30030361]; NDUFS5 (IntAct/CORUM) [PMID 12611891, 14681455, 16756485, 16828051, 24344204, 30030361]; NDUFS6 (IntAct/CORUM) [PMID 12611891, 14681455, 16756485, 16828051, 24344204, 30030361]; NDUFS7 (IntAct/CORUM) [PMID 12611891, 14681455, 16756485, 16828051, 24344204, 30030361]; NDUFS8 (IntAct/CORUM) [PMID 12611891, 14681455, 16756485, 16828051, 24344204, 30030361]; NDUFV1 (IntAct/CORUM) [PMID 12611891, 14681455, 16756485, 16828051, 24344204, 30030361]; NDUFV2 (IntAct/CORUM) [PMID 12611891, 14681455, 16756485, 16828051, 24344204, 30030361]; NDUFV3 (IntAct/CORUM) [PMID 12611891, 14681455, 16756485, 16828051, 24344204, 30030361].